Organism: Homo sapiens
Source: Harmonizome dataset DisGeNET Gene-Disease Associations
Set type: disease
Association: gene-disease associations curated from genetic association studies
Measurement: genetic association by data aggregation from genome-wide association and other genetic association studies

Genes (12):
- SMO (smoothened, frizzled class receptor)
- HES1 (hes family bHLH transcription factor 1)
- AKT1 (AKT serine/threonine kinase 1)
- BAP1 (BRCA1 associated deubiquitinase 1)
- CTSL (cathepsin L)
- CSTB (cystatin B)
- MLLT10 (MLLT10 histone lysine methyltransferase DOT1L cofactor)
- CST3 (cystatin C)
- PGR (progesterone receptor)
- ALAD (aminolevulinate dehydratase)
- PTEN (phosphatase and tensin homolog)
- NF2 (NF2, moesin-ezrin-radixin like (MERLIN) tumor suppressor)

Gene list: Hemangioblastic Meningioma
Link: https://www.disgenet.org/browser/0/1/0/C0334609
